vein
Homo sapiens, TISSUES (Jensen lab), knowledge channel; confidence from 1 to 5

Any of the tubular branching vessels that carry blood from the capillaries toward the heart.

Identifier: BTO:0000234
Parent terms: is a blood vessel
Aspect: BrendaTissueOBO

Genes annotated directly (2):
- PLCG1 (phospholipase C gamma 1): confidence 4, UniProtKB-RC
- ADGRG6 (adhesion G protein-coupled receptor G6): confidence 4, UniProtKB-RC
